Organism: Danio rerio
Source: Gene Ontology annotations
Aspect: biological process
Evidence codes: IMP mutant phenotype; ISS sequence or structural similarity

Genes annotated directly (2):
- mycbp2 (MYC binding protein 2): involved in, ISS
- spast (spastin): acts upstream of or within, IMP PMID:39334479

Further genes annotated to more specific terms (10):
plxnb3, srp54, reep1, vax1, atoh7, sox2, sema3e, rbpms2a, col15a1b, vax2

GO term: regulation of axon guidance
Any process that modulates the frequency, rate or extent of axon guidance.
Identifier: GO:1902667
Synonyms: regulation of axon pathfinding
Parent terms: is a regulation of neuron projection development; is a regulation of chemotaxis
Regulates: regulates axon guidance
Child terms with annotated genes: regulation of retinal ganglion cell axon guidance (4); positive regulation of axon guidance (1); regulation of motor neuron axon guidance (4); regulation of photoreceptor cell axon guidance (2)
